# cyclic nucleotide metabolic process (GO:0009187)

Organism: Caenorhabditis elegans
Source: WormEnrichr library GO Biological Process 2018
Set type: genes annotated to a Gene Ontology biological process

Genes (26):
- gcy-8 (Receptor-type guanylate cyclase gcy-8)
- gcy-13 (Receptor-type guanylate cyclase gcy-13)
- gcy-20 (Receptor-type guanylate cyclase gcy-20)
- gcy-9 (Receptor-type guanylate cyclase gcy-9)
- gcy-2 (pseudo)
- gcy-28 (Receptor-type guanylate cyclase gcy-28)
- gcy-3 (Guanylate cyclase;Receptor-type guanylate cyclase gcy-3)
- gcy-12 (Receptor-type guanylate cyclase gcy-12)
- gcy-17 (Receptor-type guanylate cyclase gcy-17)
- gcy-14 (Receptor-type guanylate cyclase gcy-14)
- gcy-25 (Receptor-type guanylate cyclase gcy-25)
- gcy-27 (Receptor-type guanylate cyclase gcy-27)
- gcy-7 (Guanylate cyclase;Receptor-type guanylate cyclase gcy-7)
- gcy-4 (Receptor-type guanylate cyclase gcy-4)
- gcy-19 (Guanylate cyclase)
- gcy-6 (Receptor-type guanylate cyclase gcy-6)
- daf-11 (Receptor-type guanylate cyclase daf-11;guanylate cyclase)
- gcy-29 (Receptor-type guanylate cyclase gcy-29)
- gcy-22 (Receptor-type guanylate cyclase gcy-22)
- gcy-18 (Receptor-type guanylate cyclase gcy-18)
- gcy-11 (Receptor-type guanylate cyclase gcy-11)
- gcy-15 (Receptor-type guanylate cyclase gcy-15)
- gcy-21 (Receptor-type guanylate cyclase gcy-21)
- gcy-1 (Receptor-type guanylate cyclase gcy-1)
- gcy-5 (Receptor-type guanylate cyclase gcy-5)
- gcy-23 (Receptor-type guanylate cyclase gcy-23)
